# transposition of great arteries

Organism: Mus musculus
Source: Mouse Genome Informatics, Mammalian Phenotype annotations of single-gene genotypes

cardiovascular structural anomaly in which the aorta arises from the right ventricle while the pulmonary artery arises from the left ventricle

Genes whose perturbation gives this phenotype (40):
- Acvr2b (activin receptor IIB): Acvr2b<tm1Enl>/Acvr2b<tm1Enl> PMID:9242489; Acvr2b<tm1Enl>/Acvr2b<tm1Enl> PMID:16991118; Acvr2b<tm1Spo>/Acvr2b<tm1Spo> PMID:16991118
- Anks6 (ankyrin repeat and sterile alpha motif domain containing 6): Anks6<tm1b(KOMP)Wtsi>/Anks6<tm1b(KOMP)Wtsi>
- b2b3260.2Clo: b2b3260.2Clo/b2b3260.2Clo
- b2b3260Clo: b2b3260Clo/b2b3260Clo
- B9d2 (B9 protein domain 2): B9d2<tm1a(EUCOMM)Wtsi>/B9d2<tm1a(EUCOMM)Wtsi>
- Brd2 (bromodomain containing 2): Brd2<em1(IMPC)Wtsi>/Brd2<em1(IMPC)Wtsi>
- Cfc1 (cryptic, EGF-CFC family member 1): Cfc1<tm1Cbm>/Cfc1<tm1Cbm> PMID:10574770; Cfc1<b2b970Clo>/Cfc1<b2b970Clo>
- Dnaaf4 (dynein axonemal assembly factor 4): Dnaaf4<b2b811.1Clo>/Dnaaf4<b2b811.1Clo> PMID:23872636
- Dnah5 (dynein, axonemal, heavy chain 5): Dnah5<hlb612>/Dnah5<hlb612> PMID:18037990
- Dvl2 (dishevelled segment polarity protein 2): Dvl2<tm1Awb>/Dvl2<tm1Awb> PMID:12421720
- Foxj1 (forkhead box J1): Foxj1<tm1Slb>/Foxj1<tm1Slb> PMID:10873152
- Gdf1 (growth differentiation factor 1): Gdf1<tm1Sjl>/Gdf1<tm1Sjl> PMID:10700179
- H13 (histocompatibility 13): H13<tm1b(KOMP)Wtsi>/H13<tm1b(KOMP)Wtsi>
- Hspg2 (perlecan (heparan sulfate proteoglycan 2)): Hspg2<tm1Ref>/Hspg2<tm1Ref> PMID:12142349
- Invs (inversin): Invs<inv>/Invs<inv> PMID:9664638
- Kat6a (K(lysine) acetyltransferase 6A): Kat6a<tm1Avo>/Kat6a<+> PMID:22921202
- l11Jus16: l11Jus16/l11Jus16 PMID:20511334
- Lefty1 (left right determination factor 1): Lefty1<tm1Hmd>/Lefty1<tm1Hmd> PMID:9708731
- Lefty2 (left-right determination factor 2): Lefty2<tm2Hmd>/Lefty2<tm2Hmd> PMID:11703930
- Luzp1 (leucine zipper protein 1): Luzp1<tm1Acch>/Luzp1<tm1Acch> PMID:18801334
- Megf8 (multiple EGF-like-domains 8): Megf8<hlb611>/Megf8<hlb611> PMID:19218456; Megf8<hlb611>/Megf8<hlb611> PMID:18043505; Megf8<b2b1702.2Clo>/Megf8<b2b1702.2Clo>; 1 more
- Mks1 (MKS transition zone complex subunit 1): Mks1<hlb614>/Mks1<hlb614> PMID:21045211
- Mmp21 (matrix metallopeptidase 21): Mmp21<b2b2458Clo>/Mmp21<b2b2458Clo>
- Mosmo (modulator of smoothened): Mosmo<em1Rroh>/Mosmo<em1Rroh> PMID:34486668
- Nodal (nodal growth differentiation factor): Nodal<tm1Mku>/Nodal<tm1.1Mku> PMID:11311163; Nodal<tm1Hmd>/Nodal<tm1Hmd> PMID:12654299; Nodal<tm1.2Rob>/Nodal<tm3Rob> PMID:12231623
- Nrp1 (neuropilin 1): Nrp1<tm1Hfu>/Nrp1<tm1Hfu> PMID:11891274
- Patz1 (POZ (BTB) and AT hook containing zinc finger 1): Patz1<tm1Pchi>/Patz1<tm1Pchi> PMID:22886576
- Pitx2 (paired-like homeodomain transcription factor 2): Pitx2<tm1Hmd>/Pitx2<tm1Hmd> PMID:16835440
- Pnn (pinin): Pnn<tm1Sps>/Pnn<tm1Sps> PMID:17654715
- Prickle1 (prickle planar cell polarity protein 1): Prickle1<tm1.2Asw>/Prickle1<tm1.2Asw> PMID:25190059
- Rere (arginine glutamic acid dipeptide (RE) repeats): Rere<eyes3>/Rere<om> PMID:23451234
- Ror2 (receptor tyrosine kinase-like orphan receptor 2): Ror2<tm1Ymi>/Ror2<tm1Ymi> PMID:10651906
- Rpgrip1l (Rpgrip1-like): Rpgrip1l<tm1a(EUCOMM)Wtsi>/Rpgrip1l<tm1a(EUCOMM)Wtsi>
- Sec24b (SEC24 homolog B, COPII coat complex component): Sec24b<krb>/Sec24b<krb> PMID:20215345
- Sh3pxd2a (SH3 and PX domains 2A): Sh3pxd2a<tm1b(EUCOMM)Wtsi>/Sh3pxd2a<tm1b(EUCOMM)Wtsi>
- Sinhcaf (SIN3-HDAC complex associated factor): Sinhcaf<tm1.2Hmd>/Sinhcaf<tm1.2Hmd> PMID:30070635
- Smad7 (SMAD family member 7): Smad7<tm1.1Shou>/Smad7<tm1.1Shou> PMID:18952608
- Tbc1d32 (TBC1 domain family, member 32): Tbc1d32<b2b3260.1Clo>/Tbc1d32<b2b3260.1Clo>
- tga: tga/tga PMID:15548583
- Tgfbr3 (transforming growth factor, beta receptor III): Tgfbr3<tm1.1Jba>/Tgfbr3<tm1.1Jba> PMID:17704211

Further genes annotated to more specific terms (22):
Drc1, b2b1146Clo, Psme4, b2b2821Clo, b2b1436Clo, b2b2059Clo, Pcsk5, b2b2736Clo, b2b1700Clo, b2b1430Clo, Cep290, Zic3, Bicc1, Ccdc39, b2b997Clo, Dnah11, b2b2025Clo, b2b1941Clo, b2b977Clo, Smad6, Ednra, b2b773Clo

Identifier: MP:0004110
Synonyms: discordant VA connections; TGA
Parent terms: is a abnormal heart and great artery attachment
Child terms with annotated genes: d-loop transposition of the great arteries (23); l-loop transposition of the great arteries (3)
